Kinase: MAPK7 (mitogen-activated protein kinase 7)
Species: Homo sapiens
Database: KEA3, PhosphoSitePlus 2021 library
Content: substrates from PhosphoSitePlus

Substrates (10):
- DLG1 (discs large MAGUK scaffold protein 1)
- ETS1 (ETS proto-oncogene 1, transcription factor)
- FOS (Fos proto-oncogene, AP-1 transcription factor subunit)
- MAP2K5 (mitogen-activated protein kinase kinase 5)
- MAPK7 (mitogen-activated protein kinase 7)
- MEF2A (myocyte enhancer factor 2A)
- MEF2C (myocyte enhancer factor 2C)
- MYC (MYC proto-oncogene, bHLH transcription factor)
- PML (PML nuclear body scaffold)
- SGK1 (serum/glucocorticoid regulated kinase 1)
